Compound: CEFOXITIN SODIUM
Species: Homo sapiens
Database: DSigDB
Evidence: approved drug, ChEMBL activity

Targets (5):
- BAZ2B (bromodomain adjacent to zinc finger domain 2B): Potency 50118.7 nM
- GLS (glutaminase): Potency 11220.2 nM
- KDM4A (lysine demethylase 4A): Potency 56234.1 nM
- KDM4E (lysine demethylase 4E): Potency 31622.8 nM
- POLB (DNA polymerase beta): Potency 12589.3 nM
